Organism: Homo sapiens
Source: CellMarker 2.0
Tissue: Skin
Condition: normal

Marker genes (2):
- AQP5 (aquaporin 5): experiment (PMID 32344053)
- DCD (dermcidin): experiment (PMID 31110316, 32344053)

Cell type: Sweat gland cell, Skin
Papers: Tubular cell and keratinocyte single-cell transcriptomics applied to lupus nephritis reveal type I IFN and fibrosis relevant pathways. Nature immunology 2019 (PMID 31110316) | Single-cell transcriptomics combined with interstitial fluid proteomics defines cell type-specific immune regulation in atopic dermatitis. The Journal of allergy and clinical immunology 2020 (PMID 32344053)
